# nelfinavir

Organism: Homo sapiens
Source: DSigDB
Evidence: ChEMBL activity

Targets (1):
- ABCB1 (ATP binding cassette subfamily B member 1)
